Organism: Dictyostelium discoideum
Source: Gene Ontology annotations
Aspect: biological process
Evidence codes: IBA biological aspect of ancestor

Genes annotated directly (2):
- DDB_G0291478 (hypothetical protein): involved in, IBA
- iunH (N-D-ribosylpurine ribohydrolase): involved in, IBA

Further genes annotated to more specific terms (2):
- ada (adenosine deaminase)
- DDB_G0275179 (adenosine deaminase-related growth factor)

GO term: purine nucleoside catabolic process
The chemical reactions and pathways resulting in the breakdown of purine nucleoside, one of a family of organic molecules consisting of a purine base covalently bonded to a sugar ribose (a ribonucleoside) or deoxyribose (a deoxyribonucleoside).
Identifier: GO:0006152
Synonyms: purine nucleoside breakdown; purine nucleoside catabolism; purine nucleoside degradation
Parent terms: is a nucleoside catabolic process; is a purine nucleoside metabolic process; is a purine-containing compound catabolic process
Child terms with annotated genes: purine ribonucleoside catabolic process (2)
